Relations of Homo sapiens TMSB4X in MSigDB transcription factor motif sets, through Pathway Commons

TMSB4X has its expression controlled by CDC5L; LEF1; POU3F1.